non-motile cilium assembly
Homo sapiens, Harmonizome dataset GO Biological Process Annotations 2025

Link: http://amigo.geneontology.org/amigo/term/GO:1905515
Set type: biological process
Association: gene-biological process associations from curated gene annotations
Measurement: association by literature curation

Genes (33):
- TTC8 (tetratricopeptide repeat domain 8)
- TBC1D32 (TBC1 domain family member 32)
- CEP250 (centrosomal protein 250)
- ARL13B (ARF like GTPase 13B)
- ARL13A (ARF like GTPase 13A)
- TMEM80 (transmembrane protein 80)
- C2CD3 (C2 domain containing 3 centriole elongation regulator)
- IFT122 (intraflagellar transport 122)
- ENKD1 (enkurin domain containing 1)
- TMEM17 (transmembrane protein 17)
- CEP89 (centrosomal protein 89)
- VANGL2 (VANGL planar cell polarity protein 2)
- CC2D2B (coiled-coil and C2 domain containing 2B)
- BBS4 (Bardet-Biedl syndrome 4)
- TMEM107 (transmembrane protein 107)
- FUZ (fuzzy planar cell polarity protein)
- CC2D2A (coiled-coil and C2 domain containing 2A)
- PIBF1 (progesterone immunomodulatory binding factor 1)
- GORAB (golgin, RAB6 interacting)
- RPGRIP1 (RPGR interacting protein 1)
- CSNK1D (casein kinase 1 delta)
- CEP290 (centrosomal protein 290)
- TOGARAM1 (TOG array regulator of axonemal microtubules 1)
- BBS1 (Bardet-Biedl syndrome 1)
- TMEM216 (transmembrane protein 216)
- IFT57 (intraflagellar transport 57)
- CCDC13 (coiled-coil domain containing 13)
- PCM1 (pericentriolar material 1)
- IFT88 (intraflagellar transport 88)
- DCTN1 (dynactin subunit 1)
- DISC1 (DISC1 scaffold protein)
- BBS10 (Bardet-Biedl syndrome 10)
- RPGRIP1L (RPGRIP1 like)
